Organism: Mus musculus
Source: Gene Ontology annotations
Aspect: molecular function
Evidence codes: EXP inferred from experiment; IBA biological aspect of ancestor; IDA direct assay; IEA electronic annotation; IMP mutant phenotype; ISO sequence orthology; ISS sequence or structural similarity

Genes annotated directly (17):
- Aldh1a2: enables, IBA; IEA
- Aldh3a2: enables, IDA (has input pristanal) PMID:17510064; IDA PMID:25286108; IEA; IBA; 1 more
- Aldh3a1: enables, IDA PMID:25286108; ISS; IBA; IEA; 1 more
- Aldh3b3: enables, IDA PMID:25286108; IEA; IBA
- Aldh2: enables, IDA (occurs in mitochondrial matrix) PMID:3996732; IEA; ISS; IBA; 1 more
- Aldh1a7: enables, IEA; ISO; ISO PMID:23444097
- Aldh1a3: enables, IDA PMID:11013254; IDA PMID:16241904; IBA; IEA
- Aldh7a1: enables, IEA; ISS; ISO
- Aldh1b1: enables, IMP (part of ethanol catabolic process; occurs in mitochondrial matrix) PMID:26086111; IMP (part of ethanol catabolic process; occurs in cytosol) PMID:26086111; IMP (part of ethanol catabolic process) PMID:28026023; IMP (part of ethanol catabolic process; occurs in cytosol) PMID:28026023; 3 more
- Aldh1l1: enables, IMP (part of tetrahydrofolate interconversion) PMID:7972060; IBA
- Aldh1a1: enables, EXP PMID:12851412; IEA; ISS; ISO; 1 more
- Aldh16a1: enables, IBA
- Aldh3b2: enables, IDA PMID:25286108; IEA; IBA
- Aldh1l2: enables, IBA
- Aldh3b1: enables, IDA PMID:25286108; IBA; IEA
- Aldh4a1: enables, IEA; ISO
- Aldh9a1: enables, IEA; ISS; ISO

Further genes annotated to more specific terms (20):
- Adh4
- Adh5
- Akr1b1 (aldo-keto reductase family 1 member B)
- Akr1b10 (aldo-keto reductase family 1, member B10)
- Akr1b7 (aldo-keto reductase family 1, member B7)
- Akr1b8 (aldo-keto reductase family 1, member B8)
- Akr1c12 (aldo-keto reductase family 1, member C12)
- Akr1c13 (aldo-keto reductase family 1, member C13)
- Akr1c14 (aldo-keto reductase family 1, member C14)
- Akr1c18 (aldo-keto reductase family 1, member C18)
- Akr1c19 (aldo-keto reductase family 1, member C19)
- Akr1c20 (aldo-keto reductase family 1, member C20)
- Akr1c21 (aldo-keto reductase family 1, member C21)
- Akr1c6 (aldo-keto reductase family 1, member C6)
- Akr1cl (aldo-keto reductase family 1, member C-like)
- Aldh5a1
- Aldh8a1
- Dhrs4
- Hsd17b13
- Suclg2 (succinate-Coenzyme A ligase, GDP-forming, beta subunit)

GO term: aldehyde dehydrogenase (NAD+) activity
Catalysis of the reaction: an aldehyde + H2O + NAD+ = a carboxylate + 2 H+ + NADH.
Identifier: GO:0004029
Parent terms: is a aldehyde dehydrogenase [NAD(P)+] activity
Child terms with annotated genes: retinal dehydrogenase (NAD+) activity (21); L-glutamate gamma-semialdehyde dehydrogenase (NAD+) activity (1); succinate-semialdehyde dehydrogenase (NAD+) activity (3); betaine-aldehyde dehydrogenase (NAD+) activity (1); phenylacetaldehyde dehydrogenase (NAD+) activity (1); formaldehyde dehydrogenase (NAD+) activity (3); benzaldehyde dehydrogenase (NAD+) activity (6); aminobutyraldehyde dehydrogenase (NAD+) activity (3); aminomuconate-semialdehyde dehydrogenase (NAD+) activity (1); 4-trimethylammoniobutyraldehyde dehydrogenase (NAD+) activity (1); fatty aldehyde dehydrogenase (NAD+) activity (12); 3-deoxyglucosone dehydrogenase (NAD+) activity (2); farnesal dehydrogenase (NAD+) activity (1); acetaldehyde dehydrogenase (NAD+) activity (5)
